# gamma-aminobutyric acid signaling pathway

Organism: Homo sapiens
Source: Gene Ontology annotations
Aspect: biological process
Evidence codes: IBA biological aspect of ancestor; IDA direct assay; IEA electronic annotation; IMP mutant phenotype; ISS sequence or structural similarity; NAS non-traceable author statement; TAS traceable author statement

The series of molecular signals generated by the binding of gamma-aminobutyric acid (GABA, 4-aminobutyrate), an amino acid which acts as a neurotransmitter in some organisms, to its receptor on the surface of a target cell.

Genes annotated directly (25):
- GABRG1 (gamma-aminobutyric acid type A receptor subunit gamma1): involved in, IEA
- GABBR1 (gamma-aminobutyric acid type B receptor subunit 1): involved in, TAS PMID:9069281; IDA PMID:987231; IDA PMID:9872316; IBA; 1 more
- GABRD (gamma-aminobutyric acid type A receptor subunit delta): involved in, NAS PMID:28528665; IDA PMID:35355020
- GABRQ (gamma-aminobutyric acid type A receptor subunit theta): involved in, NAS PMID:34417930
- SHISA7 (shisa family member 7): involved in, ISS; IBA; IEA
- GABRA6 (gamma-aminobutyric acid type A receptor subunit alpha6): involved in, NAS PMID:28528665; NAS PMID:34417930; IEA
- GABRR3 (gamma-aminobutyric acid type A receptor subunit rho3): involved in, NAS PMID:10542332
- GABRB2 (gamma-aminobutyric acid type A receptor subunit beta2): involved in, IMP PMID:27789573; NAS PMID:28528665; IDA PMID:29950725; TAS PMID:8264558; 1 more
- GABRR1 (gamma-aminobutyric acid type A receptor subunit rho1): involved in, TAS PMID:10779366
- GABRG3 (gamma-aminobutyric acid type A receptor subunit gamma3): involved in, IEA
- GPR156 (G protein-coupled receptor 156): involved in, IBA
- GABRA3 (gamma-aminobutyric acid type A receptor subunit alpha3): involved in, NAS PMID:34417930; TAS PMID:8391122; IEA
- GABRA4 (gamma-aminobutyric acid type A receptor subunit alpha4): involved in, IDA PMID:35355020; TAS PMID:8719416; IEA
- GABRG2 (gamma-aminobutyric acid type A receptor subunit gamma2): involved in, TAS PMID:2538761; IDA PMID:29950725; IDA PMID:30602789; NAS PMID:34417930; 2 more
- GABRB3 (gamma-aminobutyric acid type A receptor subunit beta3): involved in, IMP PMID:26950270; NAS PMID:28528665; NAS PMID:30140029; IDA PMID:30602789; 5 more
- GABRB1 (gamma-aminobutyric acid type A receptor subunit beta1): involved in, IMP PMID:26950270; IEA
- GABRA2 (gamma-aminobutyric acid type A receptor subunit alpha2): involved in, IMP PMID:8391122; IEA
- SLC12A2 (solute carrier family 12 member 2): acts upstream of or within, ISS (occurs in pyramidal layer of CA1; occurs in hippocampal pyramidal neuron; causally upstream of spontaneous synaptic transmission) PMID:16227993
- ATF4 (activating transcription factor 4): involved in, IEA
- GABRA5 (gamma-aminobutyric acid type A receptor subunit alpha5): involved in, NAS PMID:30140029; IEA
- GABRA1 (gamma-aminobutyric acid type A receptor subunit alpha1): involved in, TAS PMID:2465923; IDA PMID:29950725; IDA PMID:30602789; NAS PMID:35140402; 1 more
- GNAI2 (G protein subunit alpha i2): involved in, IBA; IEA
- PLCL2 (phospholipase C like 2): involved in, IBA
- GABBR2 (gamma-aminobutyric acid type B receptor subunit 2): involved in, IDA PMID:987231; IDA PMID:9872316; IBA
- PLCL1 (phospholipase C like 1 (inactive)): involved in, IBA

Complexes and other annotated entities (11):
- GABA-A receptor, alpha4-beta3-delta: involved in, IDA PMID:35355020
- GABA-A receptor, alpha6-beta3-gamma2: involved in, NAS PMID:34417930
- GABA-A receptor, alpha-5/beta-3 complex: involved in, NAS PMID:30140029
- GABA-A receptor, beta3-gamma2 complex: involved in, NAS PMID:35355020
- GABA-A receptor, alpha3-beta3-theta: involved in, NAS PMID:34417930
- GABA-A receptor, alpha-6/beta-3/delta: involved in, NAS PMID:28528665
- GABA-A receptor, alpha1-beta2-gamma2: involved in, IDA PMID:29950725
- GABA-A receptor, alpha6-beta2-delta: involved in, NAS PMID:28528665
- GABA-A receptor, alpha1-beta3-gamma2: involved in, IDA PMID:30602789
- GABA-B receptor complex: involved in, IDA PMID:987231
- GABA-A receptor, alpha1-beta3 complex: involved in, NAS PMID:35140402

Identifier: GO:0007214
Synonyms: 4-aminobutanoate signaling pathway; 4-aminobutanoate signalling pathway; 4-aminobutyrate signaling pathway; 4-aminobutyrate signalling pathway; GABA signaling pathway; GABA signalling pathway
Parent terms: is a cell-cell signaling
Child terms with annotated genes: extrasynaptic signaling via GABA (8)
